GO0007067 mitosis
Mus musculus, miEAA, miRWalk GO mature

microRNAs (34):
- mmu-let-7b-5p
- mmu-miR-103-3p
- mmu-miR-122-5p
- mmu-miR-124-3p
- mmu-miR-136-5p
- mmu-miR-149-5p
- mmu-miR-15a-5p
- mmu-miR-17-5p
- mmu-miR-181a-5p
- mmu-miR-190a-5p
- mmu-miR-196a-5p
- mmu-miR-19b-3p
- mmu-miR-1a-3p
- mmu-miR-204-5p
- mmu-miR-223-3p
- mmu-miR-24-3p
- mmu-miR-26a-5p
- mmu-miR-297a-5p
- mmu-miR-301b-3p
- mmu-miR-30e-5p
- mmu-miR-31-5p
- mmu-miR-324-3p
- mmu-miR-340-5p
- mmu-miR-34b-5p
- mmu-miR-362-5p
- mmu-miR-425-5p
- mmu-miR-466h-5p
- mmu-miR-468-3p
- mmu-miR-483-3p
- mmu-miR-541-5p
- mmu-miR-574-5p
- mmu-miR-758-3p
- mmu-miR-7b-5p
- mmu-miR-9-5p
